Organism: Danio rerio
Source: Gene Ontology annotations
Aspect: molecular function
Evidence codes: IEA electronic annotation

Genes annotated directly (1):
- me2: enables, IEA

GO term: malic enzyme activity
Catalysis of the oxidative decarboxylation of malate with the concomitant production of pyruvate.
Identifier: GO:0004470
Parent terms: is a malate dehydrogenase activity
Child terms with annotated genes: malate dehydrogenase (decarboxylating) (NAD+) activity (1); malate dehydrogenase (decarboxylating) (NADP+) activity (1)
